# hedgehog family protein binding

Organism: Drosophila melanogaster
Source: Gene Ontology annotations
Aspect: molecular function
Evidence codes: IBA biological aspect of ancestor; IDA direct assay; IPI physical interaction

Binding to a member of the hedgehog protein family, signaling proteins involved in development.

Genes annotated directly (4):
- boi (brother of ihog): enables, IDA (has input hh) PMID:16630821; IDA PMID:21098113
- ptc (patched): enables, IDA PMID:16630821; IPI with hh PMID:20048000; IBA
- ihog (interference hedgehog): enables, IDA (has input hh) PMID:16630821; IPI with hh PMID:17077139; IPI with hh PMID:20048000; IPI with hh PMID:31209108
- dlp (dally-like): enables, IDA PMID:20501592

Identifier: GO:0097108
Parent terms: is a protein binding
